HRT-18_cell
Homo sapiens, Enrichr library Jensen TISSUES

Set type: genes or proteins expressed in a tissue or cell type
Resource: http://tissues.jensenlab.org/

Genes (9):
SLCO6A1, MIR1290, MIR3182, POMGNT1, MIR4301, IL17C, HSA-MIR-597-5P, MIR3142, MIR4286
